108 min post first-cleavage Ce
Caenorhabditis elegans, WormBase development annotations

The time period encompassing the 108th minute post first cleavage at 20 Centigrade with respect to Sulston's lineage tree.

Identifier: WBls:0000219
Parent terms: is a occurrent; is a C. elegans life stage occurring during gastrulation; part of gastrulating embryo Ce

Genes expressed at this stage: WBPaper00040986 (16):
B0310.2 end-3 end-1 F38C2.7 tbx-38 egl-27 tbx-8 sdz-38 med-2 hnd-1 sdz-28 ref-1 pal-1 lsy-27 hmg-11 nhr-2
